Organism: Homo sapiens
Source: Harmonizome dataset GeneSigDB Published Gene Signatures
Set type: PubMedID
Association: gene-PubMedID associations by PubMedID of publication reporting gene signature
Measurement: association by data aggregation

Genes (15):
- ABCC4 (ATP binding cassette subfamily C member 4 (PEL blood group))
- ACSL3 (acyl-CoA synthetase long chain family member 3)
- DHCR24 (24-dehydrocholesterol reductase)
- MAOA (monoamine oxidase A)
- MBOAT2 (membrane bound glycerophospholipid O-acyltransferase 2)
- MCCC2 (methylcrotonyl-CoA carboxylase subunit 2)
- MGST2 (microsomal glutathione S-transferase 2)
- MPC2 (mitochondrial pyruvate carrier 2)
- PDIA5 (protein disulfide isomerase family A member 5)
- PPM1H (protein phosphatase, Mg2+/Mn2+ dependent 1H)
- RYBP (RING1 and YY1 binding protein)
- SNAP25 (synaptosome associated protein 25)
- STK39 (serine/threonine kinase 39)
- TPD52 (tumor protein D52)
- UAP1 (UDP-N-acetylglucosamine pyrophosphorylase 1)

Gene list: 16707422-tableS3b
Study: PMID:16707422
Link: http://genesigdb.org/genesigdb/signaturedetail.jsp?signatureId=16707422-tableS3b
